Glutaric acidemia type I
Homo sapiens, Enrichr library Rare Diseases AutoRIF Gene Lists

Set type: genes associated with a disease
Resource: https://amp.pharm.mssm.edu/geneshot/

Genes (45):
ACAD8, ACADVL, ACAT1, AQP4, ASL, BAX, C2, C3, C5, C6, CASP3, CASP8, CBL, CPS1, CPT2, DHTKD1, DLST, ETFB, FH, FOS, G6PD, GCDH, GFAP, HEBP1, HPD,
KIT, MADD, MAG, MBP, MCCC1, MED1, MGA, MMUT, NFE2L2, OAT, OTC, PDC, PDGFRB, RAN, S100B, SIRT5, SLC1A2, TNF, VIP, VIT
